# G11115RO

Organism: Homo sapiens
Source: Harmonizome dataset GlyGen Glycosylated Proteins
Set type: glycan
Association: protein-ligand (chemical) associations curated from protein association studies
Measurement: association by literature curation

Genes (10):
- ACAN (aggrecan)
- C3 (complement C3)
- HP (haptoglobin)
- IGHM (immunoglobulin heavy constant mu)
- KNG1 (kininogen 1)
- NPRL3 (NPR3 like, GATOR1 complex subunit)
- ORM1 (orosomucoid 1)
- ORM2 (orosomucoid 2)
- SERPINA3 (serpin family A member 3)
- SERPING1 (serpin family G member 1)

Link: https://glygen.org/glycan/G11115RO
